Organism: Homo sapiens
Source: Harmonizome dataset GeneRIF Biological Term Annotations
Set type: biological term
Association: gene-biological term associations from literature-supported statements describing functions of genes
Measurement: association by literature curation

Genes (23):
APP, BACE1, BIN1, CASP2, CLTCL1, DENND5A, DNM2, F2R, KRIT1, PRSS3, SERPINE2, SNX1, SNX10, SNX11, SNX16, SNX17, SNX18, SNX27, SNX3, SNX33, SNX4, SNX5, SNX9

Gene set: nexin
